Relations of Homo sapiens SLC34A1 in MSigDB transcription factor motif sets, through Pathway Commons

SLC34A1 has its expression controlled by HNF4A.